Organism: Homo sapiens
Source: Enrichr library GeneSigDB
Set type: gene signatures transcribed from tables of published papers
Resource: https://pubmed.ncbi.nlm.nih.gov/22110038/

Genes (10):
- CX3CR1 (C-X3-C motif chemokine receptor 1)
- MICU1 (mitochondrial calcium uptake 1)
- BCL6 (BCL6 transcription repressor)
- SERPING1 (serpin family G member 1)
- CYP1A1 (cytochrome P450 family 1 subfamily A member 1)
- LCK (LCK proto-oncogene, Src family tyrosine kinase)
- LRG_21
- C1QTNF3 (C1q and TNF related 3)
- ITIH4 (inter-alpha-trypsin inhibitor heavy chain 4)
- ENG (endoglin)

Gene set: 19061838-TableS9b
Study: PMID:19061838
